GO term: adrenal cortex development
Species: Rattus norvegicus
Database: Gene Ontology annotations
Description: The process whose specific outcome is the progression of the adrenal cortex over time, from its formation to the mature structure. The adrenal cortex is located at the periphery of the adrenal gland and controls glucose and electrolyte metabolism, response to stress and sexual development through the production of different classes of steroid hormones (glucocorticoids, mineralocorticoids and androgens).
Identifier: GO:0035801
Synonyms: adrenal gland cortex development
Parent terms: is a animal gross anatomical part developmental process; part of adrenal gland development
Child terms with annotated genes: adrenal cortex formation (2)
Aspect: biological process
Evidence codes: ISO sequence orthology

Genes annotated directly (1):
- Armc5 (armadillo repeat containing 5): acts upstream of or within, ISO

Further genes annotated to more specific terms (2):
- Cited2 (Cbp/p300 interacting transactivator with ED-rich tail 2)
- Wt1 (WT1 transcription factor)
